Organism: Homo sapiens
Source: Harmonizome dataset GO Biological Process Annotations 2015
Set type: biological process

Genes (13):
ASPNAT, DRD1, DRD2, DRD3, DRD4, GDNF, GFAP, GPM6B, NOS1, PER2, RAB3B, SNCA, TOR1A

Gene set: regulation of neurotransmitter uptake
Any process that modulates the frequency, rate or extent of the directed movement of a neurotransmitter into a neuron or glial cell. (Gene Ontology, GO_0051580)
Link: http://amigo.geneontology.org/amigo/term/GO:0051580
